combined immunodeficiency due to DOCK8 deficiency
Homo sapiens, GenCC gene-disease validity submissions

Identifier: MONDO:0009478

Genes (1):
- DOCK8 (dedicator of cytokinesis 8): moderate (autosomal recessive, Ambry Genetics); definitive (autosomal recessive, ClinGen) PMID:19776401 PMID:19898472; strong (autosomal recessive, Genomics England PanelApp); strong (autosomal recessive, Labcorp Genetics (formerly Invitae)) PMID:1977640 PMID:14722525; 3 more
